Disease: X-linked deafness 6
Species: Rattus norvegicus
Database: Alliance of Genome Resources disease annotations
Description: An X-linked nonsyndromic deafness characterized by severe bilateral sensorineural hearing loss with cochlear malformation in males and mild to moderate hearing loss in females with later onset that has material basis in mutation in the COL4A6 gene on chromosome Xq22.3.
Identifier: DOID:0111740
Synonyms: COL4A6-RELATED CONDITION; DEAFNESS, X-LINKED 6; DFNX6; HEARING LOSS, X-LINKED 6
Parent terms: is a X-linked nonsyndromic deafness
Evidence codes: IEA electronic annotation

Associated genes (1):
- Col4a6 (collagen type IV alpha 6 chain): implicated via orthology, IEA based on COL4A6 (Hsa)
